Transcription factor: ZNF649 (zinc finger protein 649)
Species: Homo sapiens
Database: ChEA3 tissue library, brain
Content: genes co-expressed with the factor in samples of this tissue

Co-expressed genes (300):
MTCYBP29 CIRSR TMEM176A WBP4 RAB27A KLK13 SIGLEC28P RANP2 ZNG1E PLAAT2 PRDX2P2 SNRPCP19 SCART1 ZNF474 STOM ADH4 LUC7L3 NR4A2 BDP1 RPL31P47 RP11-382B18.3 ABCC5 AC007390.4 PALMD POTEC
TECRL DELEC1 DEFB109D EFCAB3 HSPE1P9 PLEKHA5 CFAP69 SLC22A25 N4BP2 SRSF3 TPH2 HTN1 RP11-749H20.3 TIGD1 AL023806.1 KYNU RP11-108A14.2 AC004019.10 ZNF19 ZC3H11D SRSF6 NFIA ASB4 MAGI3 EIF4E
FSD1L REXO1L1P PHIP RDH16 RP11-201O14.1 LCLAT1 TBX4 CACYBPP1 VNN3P CSNK1A1 EPPIN NXNL2 ALPK1 KIAA0586 PARP15 STAT2 SCGB2B2 COMMD2 CYSLTR1 NEUROG2 ARRDC3 ARHGAP15 ZNF540 UBE2Q2P2 RANBP17
RP11-153M7.3 GADL1 GALR1 C3orf70 NBPF14 TP53BP1 STAG3L3 GEN1 NLGN1 LBR CTD-2554C21.2 CHD9 ORC4 SYNE2 TCF4 MARCKS SMC5 AHCTF1 APOL4 LDHAL6CP OPHN1 ZNF471 PCDHA4 RP11-453N18.1 RP11-104C4.6
FCRL5 ETNK1 CEP89 UBE2W RBBP6 SLFN12L ANKFN1 XAF1 MDM4 CPN2 ABCC9 SPTLC3 MCOLN3 SFT2D2 RP5-1021I20.4 RPS3AP22 ARID2 ATP10B SNRPGP10 WTAP PPIP5K2 MORC4 IREB2 AC008565.1 BICD1
EXOSC2 TSBP1 RPL21P136 SPATA6L PRKD1 CLN5 NHSL1 CCDC14 BTF3L4P2 HLA-V LINC02898 SRGAP2 TBL1XR1 ZNF292 IGFL4 NBPF10 AKR1B15 MCTP2 RP11-268I9.1 RP11-861E21.3 ARID1A ASTN2 KCNE4 SLC35F1 AC011043.2
AC011841.1 RAP2C CYB5R4 FRK DPYSL2 INTU GOLGA6L9 ZNF286A THRAP3 ABCB9 FBXL13 RIMKLB DDX18 TEX35 KMT2E MIPOL1 THUMPD1 SLC5A1 AEBP2 AC109486.1 TMEM212 MORF4L1 LCOR HAT1 PPP1CB
NFIB CCDC169 RO60 AC008072.1 RP11-572P18.1 AP002962.1 C6orf62 CDK1 MYOM3 STX8P1 FAM117B AC074338.4 POGZ ZDHHC15 MLANA RP11-568K15.1 UBA6 STMN1 ZNF518B SKINT1L CHMP1B2P SIGLEC10 FBXO15 ZSCAN30 CCNT1
EYA3 PSMA2 OR7E55P EYS MYLK3 ZNF451 ZNF644 PRDM5 NDC80 DMTF1 ALMS1 RBPJ DCLRE1C KLHL7 TFPI ZNF587B GLYATL1 RP4-635E18.9 SLC10A1 HTN3 MAP1B ERVW-1 ZNF146 CEP57 MPPED2
ADGRE2 MMP16 RSPRY1 WDPCP MRPL42 RNF223 COPB1 DDAH1 RP11-646I6.3 SET UBA3 KLHL28 KNL1 ZNF562 RP11-484L7.2 RP11-33B1.1 CACUL1 KIF23 REV3L RRM1 TET2 TUBA1A TOB1 ANXA8L1 CNOT9
UBN2 TTC21B DDX5 ZNF480 RPAP2 TPM3P9 FSIP2 ASPM GNAI3 UGT2A1 NPAT TRIM59 ITGB8 FOXG1 BCLAF1 IDH1 CTD-2331H12.8 NUDT19 SOCS5P4 SEC22A HSD17B2 STON2 CCND2 ASB3 BMS1P1
C4BPB UBE2G1 CASP14 DRC2 CCDC90B MLLT10 SEMA5A SRGAP2C CTD-2116N17.1 TRAPPC3L TMEM33 MCOLN2 FAM228B DYNAP TP53INP1 GSG1 TPTEP1 XRRA1 ANKRD20A19P PRDM14 TMEM182 MTPAP SSBP2 ABCA1 TOGARAM2
